G protein-coupled receptors, Class A rhodopsin-like
Homo sapiens, HGNC gene groups

Rhodopsin-like receptors are a family of proteins that comprise the largest group of G protein-coupled receptors.

Identifier: HGNC group 140
Parent terms: subgroup of G protein-coupled receptors
Child terms with annotated genes: Olfactory receptors (OR) (873); Amine receptors (45); Chemokine receptors (25); Complement component GPCRs (3); Formyl peptide receptors (FPR) (3); Glycoprotein hormone receptors (3); Hydroxycarboxylic acid receptors (HCAR) (3); Lipid like receptors (33); Melatonin receptors (MTNR) (2); Nucleotide like receptors (12); Opsin receptors (OPN) (11); Prokineticin receptors (PROKR) (2); Relaxin family peptide receptors (RXFP) (4); Chemerin receptors (CMKLR) (2); F2R receptors (F2R) (4); Peptide receptors (60); G protein-coupled receptors, Class A orphans (79); G protein-coupled bile acid receptor (GPBAR) (1); G protein-coupled estrogen receptor (GPER) (1); Oxoglutarate receptor (OXGR) (1); Succinate receptor (SUCNR) (1)

Olfactory receptors (OR) (873):
OR10A2, OR10A3, OR10A4, OR10A5, OR10A6, OR10A7, OR10AA1P, OR10AB1P, OR10AC1, OR10AD1, OR10AE1P, OR10AE3P, OR10AF1P, OR10AG1, OR10AH1P, OR10AK1P, OR10B1P, OR10C1, OR10D1P, OR10D3, OR10D4P, OR10D5P, OR10G1P, OR10G2, OR10G3,
OR10G4, OR10G5P, OR10G6, OR10G7, OR10G8, OR10G9, OR10H1, OR10H2, OR10H3, OR10H4, OR10H5, OR10J1, OR10J2P, OR10J3, OR10J4, OR10J5, OR10J6P, OR10J7P, OR10J8P, OR10J9P, OR10K1, OR10K2, OR10N1P, OR10P1, OR10Q1,
OR10Q2P, OR10R1P, OR10R2, OR10R3P, OR10S1, OR10T1P, OR10T2, OR10U1P, OR10V1, OR10V2P, OR10V3P, OR10V7P, OR10W1, OR10X1, OR10Y1P, OR10Z1, OR11A1, OR11G1P, OR11G2, OR11H1, OR11H12, OR11H13P, OR11H2, OR11H3P, OR11H4,
OR11H5P, OR11H6, OR11H7, OR11I1P, OR11J1P, OR11J2P, OR11J5P, OR11J6P, OR11J7P, OR11K1BP, OR11K1P, OR11K2P, OR11L1, OR11M1P, OR11N1P, OR11P1P, OR11Q1P, OR12D1, OR12D2, OR12D3, OR13A1, OR13C1P, OR13C2, OR13C3, OR13C4,
OR13C5, OR13C6P, OR13C7, OR13C8, OR13C9, OR13D1, OR13D2P, OR13D3P, OR13E1P, OR13F1, OR13G1, OR13H1, OR13I1P, OR13J1, OR13K1P, OR13Z1P, OR13Z2P, OR13Z3P, OR14A16, OR14A2, OR14C36, OR14I1, OR14J1, OR14K1, OR14L1,
OR1A1, OR1A2, OR1AA1P, OR1AB1P, OR1AC1P, OR1B1, OR1C1, OR1D2, OR1D3P, OR1D4, OR1D5, OR1E1, OR1E2, OR1E3, OR1F1, OR1F12P, OR1F2P, OR1G1, OR1H1P, OR1I1, OR1J1, OR1J2, OR1J4, OR1K1, OR1L1,
OR1L3, OR1L4, OR1L6, OR1L8, OR1M1, OR1M4P, OR1N1, OR1N2, OR1P1, OR1Q1, OR1Q1BP, OR1R1, OR1S1, OR1S2, OR1X1P, OR1X5P, OR2A1, OR2A12, OR2A13P, OR2A14, OR2A15P, OR2A2, OR2A20P, OR2A25, OR2A3P,
OR2A4, OR2A41P, OR2A42, OR2A5, OR2A7, OR2A9P, OR2AD1P, OR2AE1, OR2AF1P, OR2AG1, OR2AG2, OR2AH1P, OR2AI1P, OR2AJ1, OR2AK2, OR2AL1P, OR2AM1P, OR2AO1P, OR2AP1, OR2AQ1P, OR2AS1P, OR2AS2P, OR2AT1P, OR2AT2P, OR2AT4,
OR2B11, OR2B2, OR2B3, OR2B4P, OR2B6, OR2B7P, OR2B8, OR2BH1P, OR2C1, OR2C3, OR2D2, OR2D3, OR2E1P, OR2F1, OR2F2, OR2G1P, OR2G2, OR2G3, OR2G6, OR2H1, OR2H2, OR2H4P, OR2H5P, OR2I1, OR2J1,
OR2J2, OR2J3, OR2J4P, OR2K2, OR2L13, OR2L1P, OR2L2, OR2L3, OR2L5, OR2L6P, OR2L8, OR2L9P, OR2M1P, OR2M2, OR2M3, OR2M4, OR2M5, OR2M7, OR2N1P, OR2P1P, OR2Q1P, OR2R1P, OR2S1P, OR2S2, OR2T1,
OR2T10, OR2T11, OR2T12, OR2T2, OR2T27, OR2T29, OR2T3, OR2T32P, OR2T33, OR2T34, OR2T35, OR2T4, OR2T5, OR2T6, OR2T7, OR2T8, OR2U1P, OR2U2P, OR2V1, OR2V2, OR2W1, OR2W2P, OR2W3, OR2W4P, OR2W5,
OR2W6P, OR2X1P, OR2Y1, OR2Z1, OR3A1, OR3A2, OR3A3, OR3A4P, OR3A5P, OR3B1P, OR3D1P, OR4A10P, OR4A11P, OR4A12P, OR4A13P, OR4A14P, OR4A15, OR4A16, OR4A17P, OR4A18P, OR4A19P, OR4A1P, OR4A21P, OR4A2P, OR4A3P,
OR4A40P, OR4A41P, OR4A42P, OR4A43P, OR4A44P, OR4A45P, OR4A46P, OR4A47, OR4A48P, OR4A49P, OR4A4P, OR4A5, OR4A50P, OR4A6P, OR4A7P, OR4A8, OR4A9P, OR4B1, OR4B2P, OR4C10P, OR4C11, OR4C12, OR4C13, OR4C14P, OR4C15,
OR4C16, OR4C1P, OR4C2P, OR4C3, OR4C45, OR4C46, OR4C48P, OR4C49P, OR4C4P, OR4C5, OR4C50P, OR4C6, OR4C7P, OR4C9P, OR4D1, OR4D10, OR4D11, OR4D2, OR4D5, OR4D6, OR4D7P, OR4D8P, OR4D9, OR4E1, OR4E2,
OR4F13P, OR4F14P, OR4F15, OR4F16, OR4F17, OR4F1P, OR4F21, OR4F28P, OR4F29, OR4F2P, OR4F3, OR4F4, OR4F5, OR4F6, OR4F7P, OR4F8BP, OR4F8P, OR4G11P, OR4G1P, OR4G2P, OR4G3P, OR4G4P, OR4G6P, OR4H12P, OR4H6BP,
OR4H6P, OR4K1, OR4K11P, OR4K12P, OR4K13, OR4K14, OR4K15, OR4K16P, OR4K17, OR4K2, OR4K3, OR4K4P, OR4K5, OR4K6P, OR4K7P, OR4K8P, OR4L1, OR4M1, OR4M2, OR4M2B, OR4N1P, OR4N2, OR4N3BP, OR4N3P, OR4N4,
OR4N4C, OR4N5, OR4P1P, OR4P4, OR4Q1P, OR4Q2, OR4Q3, OR4R1P, OR4R2P, OR4R3P, OR4S1, OR4S2, OR4T1P, OR4U1P, OR4V1P, OR4W1P, OR4X1, OR4X2, OR4X7P, OR51A10P, OR51A1P, OR51A2, OR51A3P, OR51A4, OR51A5P,
OR51A6P, OR51A7, OR51A8P, OR51A9P, OR51AB1P, OR51B2, OR51B3P, OR51B4, OR51B5, OR51B6, OR51B8P, OR51C1, OR51C4P, OR51D1, OR51E1, OR51E2, OR51F1, OR51F2, OR51F3P, OR51F4P, OR51F5P, OR51G1, OR51G2, OR51H1, OR51H2P,
OR51I1, OR51I2, OR51J1, OR51K1P, OR51L1, OR51M1, OR51N1P, OR51P1P, OR51Q1, OR51R1P, OR51S1, OR51T1, OR51V1, OR52A1, OR52A4P, OR52A5, OR52B1P, OR52B2, OR52B3P, OR52B4, OR52B5P, OR52B6, OR52D1, OR52E1, OR52E2,
OR52E3P, OR52E4, OR52E5, OR52E6, OR52E7P, OR52E8, OR52H1, OR52H2P, OR52I1, OR52I2, OR52J1P, OR52J2P, OR52J3, OR52K1, OR52K2, OR52K3P, OR52L1, OR52L2P, OR52M1, OR52M2P, OR52N1, OR52N2, OR52N3P, OR52N4, OR52N5,
OR52P1, OR52P2P, OR52Q1P, OR52R1, OR52S1P, OR52T1P, OR52U1P, OR52V1P, OR52W1, OR52X1P, OR52Y1P, OR52Z1, OR55B1P, OR56A1, OR56A3, OR56A4, OR56A5, OR56A7P, OR56B1, OR56B2, OR56B3P, OR56B4, OR5A1, OR5A2, OR5AC1,
OR5AC2, OR5AC4P, OR5AH1P, OR5AK1P, OR5AK2, OR5AK3P, OR5AK4P, OR5AL1, OR5AL2P, OR5AM1P, OR5AN1, OR5AN2P, OR5AO1P, OR5AP1P, OR5AP2, OR5AQ1P, OR5AR1, OR5AS1, OR5AU1, OR5AW1P, OR5AZ1P, OR5B10P, OR5B12, OR5B15P, OR5B17,
OR5B19P, OR5B1P, OR5B2, OR5B21, OR5B3, OR5BA1P, OR5BB1P, OR5BC1P, OR5BD1P, OR5BE1P, OR5BH1P, OR5BJ1P, OR5BK1P, OR5BL1P, OR5BM1P, OR5BN1P, OR5BN2P, OR5BP1P, OR5BQ1P, OR5BR1P, OR5BS1, OR5BT1P, OR5C1, OR5D13, OR5D14,
OR5D15P, OR5D16, OR5D17P, OR5D18, OR5D2P, OR5D3, OR5E1P, OR5F1, OR5F2P, OR5G1P, OR5G3, OR5G4P, OR5G5P, OR5H1, OR5H14, OR5H15, OR5H2, OR5H3P, OR5H4P, OR5H5P, OR5H6, OR5H7P, OR5H8, OR5I1, OR5J1P,
OR5J2, OR5J7P, OR5K1, OR5K2, OR5K3, OR5K4, OR5L1, OR5L2, OR5M1, OR5M10, OR5M11, OR5M12P, OR5M13P, OR5M14P, OR5M2P, OR5M3, OR5M4P, OR5M5P, OR5M6P, OR5M7P, OR5M8, OR5M9, OR5P1P, OR5P2, OR5P3,
OR5P4P, OR5S1P, OR5T1, OR5T2, OR5T3, OR5V1, OR5W1P, OR5W2, OR6A2, OR6B1, OR6B2, OR6B3, OR6C1, OR6C2, OR6C3, OR6C4, OR6C5P, OR6C6, OR6C64P, OR6C65, OR6C66P, OR6C68, OR6C69P, OR6C70, OR6C71P,
OR6C72P, OR6C73P, OR6C74, OR6C75, OR6C76, OR6C7P, OR6D1P, OR6E1P, OR6F1, OR6J1, OR6K1P, OR6K2, OR6K3, OR6K4P, OR6K5P, OR6K6, OR6L1P, OR6L2P, OR6M1, OR6M2P, OR6M3P, OR6N1, OR6N2, OR6P1, OR6Q1,
OR6R1P, OR6R2P, OR6S1, OR6T1, OR6U2P, OR6V1, OR6W1P, OR6X1, OR6Y1, OR7A10, OR7A11P, OR7A15P, OR7A17, OR7A18P, OR7A19P, OR7A1P, OR7A2P, OR7A3P, OR7A5, OR7A8P, OR7C1, OR7C2, OR7D11P, OR7D1P, OR7D2,
OR7D4, OR7E100P, OR7E101P, OR7E102P, OR7E103P, OR7E104P, OR7E105P, OR7E106P, OR7E108P, OR7E109P, OR7E10P, OR7E110P, OR7E111FP, OR7E111P, OR7E115P, OR7E116P, OR7E117P, OR7E11P, OR7E121P, OR7E122P, OR7E125P, OR7E126P, OR7E128P, OR7E129P, OR7E12P,
OR7E130P, OR7E136P, OR7E13P, OR7E140P, OR7E145P, OR7E148P, OR7E149P, OR7E14P, OR7E154P, OR7E155P, OR7E156P, OR7E157P, OR7E158P, OR7E159P, OR7E15P, OR7E160P, OR7E161P, OR7E162P, OR7E163P, OR7E16P, OR7E18P, OR7E19P, OR7E1P, OR7E21P, OR7E22P,
OR7E23P, OR7E24, OR7E25P, OR7E26P, OR7E28P, OR7E29P, OR7E2P, OR7E31P, OR7E33P, OR7E35P, OR7E36P, OR7E37P, OR7E38P, OR7E39P, OR7E41P, OR7E43P, OR7E46P, OR7E47P, OR7E4P, OR7E53P, OR7E55P, OR7E59P, OR7E5P, OR7E62P, OR7E66P,
OR7E7P, OR7E83P, OR7E84P, OR7E85BP, OR7E85P, OR7E86P, OR7E87P, OR7E89P, OR7E8P, OR7E90P, OR7E91P, OR7E93P, OR7E94P, OR7E96P, OR7E97P, OR7E99P, OR7G1, OR7G15P, OR7G2, OR7G3, OR7H1P, OR7H2P, OR7K1P, OR7L1P, OR7M1P,
OR8A1, OR8A2P, OR8A3P, OR8B10P, OR8B12, OR8B1P, OR8B2, OR8B3, OR8B4, OR8B5P, OR8B6P, OR8B7P, OR8B8, OR8B9P, OR8C1P, OR8D1, OR8D2, OR8D4, OR8F1P, OR8G1, OR8G2P, OR8G3, OR8G5, OR8G7P, OR8H1,
OR8H2, OR8H3, OR8I1P, OR8I2, OR8I4P, OR8J1, OR8J2, OR8J3, OR8K1, OR8K2P, OR8K3, OR8K4P, OR8K5, OR8L1P, OR8Q1P, OR8R1P, OR8S1, OR8S21P, OR8T1P, OR8U1, OR8U3, OR8U8, OR8U9, OR8V1P, OR8X1P,
OR9A1P, OR9A2, OR9A3P, OR9A4, OR9G1, OR9G2P, OR9G3P, OR9G4, OR9G9, OR9H1, OR9I1, OR9I2P, OR9I3P, OR9K1P, OR9K2, OR9L1P, OR9M1P, OR9N1P, OR9P1P, OR9Q1, OR9Q2, OR9R1P, OR9S24P

Amine receptors (45):
- ADRA1A (adrenoceptor alpha 1A)
- ADRA1B (adrenoceptor alpha 1B)
- ADRA1D (adrenoceptor alpha 1D)
- ADRA2A (adrenoceptor alpha 2A)
- ADRA2B (adrenoceptor alpha 2B)
- ADRA2C (adrenoceptor alpha 2C)
- ADRB1 (adrenoceptor beta 1)
- ADRB2 (adrenoceptor beta 2)
- ADRB3 (adrenoceptor beta 3)
- CHRM1 (cholinergic receptor muscarinic 1)
- CHRM2 (cholinergic receptor muscarinic 2)
- CHRM3 (cholinergic receptor muscarinic 3)
- CHRM4 (cholinergic receptor muscarinic 4)
- CHRM5 (cholinergic receptor muscarinic 5)
- DRD1 (dopamine receptor D1)
- DRD2 (dopamine receptor D2)
- DRD3 (dopamine receptor D3)
- DRD4 (dopamine receptor D4)
- DRD5 (dopamine receptor D5)
- HRH1 (histamine receptor H1)
- HRH2 (histamine receptor H2)
- HRH3 (histamine receptor H3)
- HRH4 (histamine receptor H4)
- HTR1A (5-hydroxytryptamine receptor 1A)
- HTR1B (5-hydroxytryptamine receptor 1B)
- HTR1D (5-hydroxytryptamine receptor 1D)
- HTR1E (5-hydroxytryptamine receptor 1E)
- HTR1F (5-hydroxytryptamine receptor 1F)
- HTR2A (5-hydroxytryptamine receptor 2A)
- HTR2B (5-hydroxytryptamine receptor 2B)
- HTR2C (5-hydroxytryptamine receptor 2C)
- HTR4 (5-hydroxytryptamine receptor 4)
- HTR5A (5-hydroxytryptamine receptor 5A)
- HTR5BP (5-hydroxytryptamine receptor 5B, pseudogene)
- HTR6 (5-hydroxytryptamine receptor 6)
- HTR7 (5-hydroxytryptamine receptor 7)
- TAAR1 (trace amine associated receptor 1)
- TAAR2 (trace amine associated receptor 2)
- TAAR3P (trace amine associated receptor 3, pseudogene)
- TAAR4P (trace amine associated receptor 4, pseudogene)
- TAAR5 (trace amine associated receptor 5)
- TAAR6 (trace amine associated receptor 6)
- TAAR7P (trace amine associated receptor 7, pseudogene)
- TAAR8 (trace amine associated receptor 8)
- TAAR9 (trace amine associated receptor 9)

Chemokine receptors (25):
ACKR1, ACKR2, ACKR3, ACKR4, ACKR5, CCR1, CCR10, CCR2, CCR3, CCR4, CCR5, CCR6, CCR7, CCR8, CCR9, CCRL2, CX3CR1, CXCR1, CXCR2, CXCR3, CXCR4, CXCR5, CXCR6, PITPNM3, XCR1

Complement component GPCRs (3):
C5AR2, C3AR1, C5AR1

Formyl peptide receptors (FPR) (3):
FPR2, FPR3, FPR1

Glycoprotein hormone receptors (3):
- FSHR (follicle stimulating hormone receptor)
- LHCGR (luteinizing hormone/choriogonadotropin receptor)
- TSHR (thyroid stimulating hormone receptor)

Hydroxycarboxylic acid receptors (HCAR) (3):
HCAR1, HCAR3, HCAR2

Lipid like receptors (33):
CNR1, CNR2, CYSLTR1, CYSLTR2, FFAR1, FFAR2, FFAR3, FFAR4, FPR2, LPAR1, LPAR2, LPAR3, LPAR4, LPAR5, LPAR6, LTB4R, LTB4R2, OXER1, PTAFR, PTGDR, PTGDR2, PTGER1, PTGER2, PTGER3, PTGER4,
PTGFR, PTGIR, S1PR1, S1PR2, S1PR3, S1PR4, S1PR5, TBXA2R

Melatonin receptors (MTNR) (2):
- MTNR1A (melatonin receptor 1A)
- MTNR1B (melatonin receptor 1B)

Nucleotide like receptors (12):
ADORA3, ADORA2B, P2RY13, P2RY14, P2RY12, P2RY1, ADORA1, P2RY2, P2RY6, ADORA2A, P2RY4, P2RY11

Opsin receptors (OPN) (11):
- OPN1LW (opsin 1, long wave sensitive)
- OPN1MW (opsin 1, medium wave sensitive)
- OPN1MW2 (opsin 1, medium wave sensitive 2)
- OPN1MW3 (opsin 1, medium wave sensitive 3)
- OPN1SW (opsin 1, short wave sensitive)
- OPN3 (opsin 3)
- OPN4 (opsin 4)
- OPN5 (opsin 5)
- RGR (retinal G protein coupled receptor)
- RHO (rhodopsin)
- RRH (retinal pigment epithelium-derived rhodopsin homolog)

Prokineticin receptors (PROKR) (2):
- PROKR1 (prokineticin receptor 1)
- PROKR2 (prokineticin receptor 2)

Relaxin family peptide receptors (RXFP) (4):
- RXFP3 (relaxin family peptide receptor 3)
- RXFP4 (relaxin family peptide/INSL5 receptor 4)
- RXFP1 (relaxin family peptide receptor 1)
- RXFP2 (relaxin family peptide receptor 2)

Chemerin receptors (CMKLR) (2):
- CMKLR2 (chemerin chemokine-like receptor 2)
- CMKLR1 (chemerin chemokine-like receptor 1)

F2R receptors (F2R) (4):
F2R, F2RL1, F2RL2, F2RL3

Peptide receptors (60):
- GHSR (growth hormone secretagogue receptor)
- CCKBR (cholecystokinin B receptor)
- AVPR2 (arginine vasopressin receptor 2)
- MC3R (melanocortin 3 receptor)
- NTSR1 (neurotensin receptor 1)
- TACR2 (tachykinin receptor 2)
- OPRD1 (opioid receptor delta 1)
- TACR1 (tachykinin receptor 1)
- APLNR (apelin receptor)
- MCHR1 (melanin concentrating hormone receptor 1)
- NTSR2 (neurotensin receptor 2)
- NPY5R (neuropeptide Y receptor Y5)
- SSTR3 (somatostatin receptor 3)
- GNRHR2 (gonadotropin releasing hormone receptor 2 (pseudogene))
- AGTR2 (angiotensin II receptor type 2)
- NPY2R (neuropeptide Y receptor Y2)
- TACR3 (tachykinin receptor 3)
- OXTR (oxytocin receptor)
- NPFFR1 (neuropeptide FF receptor 1)
- NPY4R (neuropeptide Y receptor Y4)
- MCHR2 (melanin concentrating hormone receptor 2)
- OPRK1 (opioid receptor kappa 1)
- OPRM1 (opioid receptor mu 1)
- TRHR (thyrotropin releasing hormone receptor)
- SSTR1 (somatostatin receptor 1)
- GALR2 (galanin receptor 2)
- PRLHR (prolactin releasing hormone receptor)
- GNRHR (gonadotropin releasing hormone receptor)
- AVPR1A (arginine vasopressin receptor 1A)
- HCRTR1 (hypocretin receptor 1)
- NPBWR2 (neuropeptides B and W receptor 2)
- NMUR1 (neuromedin U receptor 1)
- SSTR4 (somatostatin receptor 4)
- GALR3 (galanin receptor 3)
- AVPR1B (arginine vasopressin receptor 1B)
- NMUR2 (neuromedin U receptor 2)
- OPRL1 (opioid related nociceptin receptor 1)
- NPBWR1 (neuropeptides B and W receptor 1)
- MC2R (melanocortin 2 receptor)
- NPFFR2 (neuropeptide FF receptor 2)
- EDNRB (endothelin receptor type B)
- NPY6RP (neuropeptide Y receptor Y6, pseudogene)
- MLNR (motilin receptor)
- MC4R (melanocortin 4 receptor)
- SSTR5 (somatostatin receptor 5)
- CCKAR (cholecystokinin A receptor)
- BDKRB2 (bradykinin receptor B2)
- NPSR1 (neuropeptide S receptor 1)
- GALR1 (galanin receptor 1)
- UTS2R (urotensin 2 receptor)
- MC5R (melanocortin 5 receptor)
- AGTR1 (angiotensin II receptor type 1)
- HCRTR2 (hypocretin receptor 2)
- MC1R (melanocortin 1 receptor)
- QRFPR (pyroglutamylated RFamide peptide receptor)
- NPY1R (neuropeptide Y receptor Y1)
- SSTR2 (somatostatin receptor 2)
- EDNRA (endothelin receptor type A)
- KISS1R (KISS1 receptor)
- BDKRB1 (bradykinin receptor B1)

G protein-coupled receptors, Class A orphans (79):
- GPR50 (G protein-coupled receptor 50)
- GPR15 (G protein-coupled receptor 15)
- GPR62 (G protein-coupled receptor 62)
- GPR27 (G protein-coupled receptor 27)
- GPR17 (G protein-coupled receptor 17)
- MAS1L (MAS1 proto-oncogene like, G protein-coupled receptor)
- GPR37L1 (G protein-coupled receptor 37 like 1)
- GPR26 (G protein-coupled receptor 26)
- GPR18 (G protein-coupled receptor 18)
- P2RY8 (P2Y receptor family member 8)
- MRGPRD (MAS related GPR family member D)
- GPR25 (G protein-coupled receptor 25)
- GPR75 (G protein-coupled receptor 75)
- GPR161 (G protein-coupled receptor 161)
- GPR153 (G protein-coupled receptor 153)
- GPR35 (G protein-coupled receptor 35)
- GPR31 (G protein-coupled receptor 31)
- GPR148 (G protein-coupled receptor 148)
- GPR141 (G protein-coupled receptor 141)
- GPR132 (G protein-coupled receptor 132)
- GPR78 (G protein-coupled receptor 78)
- GPR20 (G protein-coupled receptor 20)
- GPR171 (G protein-coupled receptor 171)
- MRGPRE (MAS related GPR family member E)
- LGR6 (leucine rich repeat containing G protein-coupled receptor 6)
- GPR68 (G protein-coupled receptor 68)
- GPR19 (G protein-coupled receptor 19)
- MRGPRF (MAS related GPR family member F)
- MRGPRG (MAS related GPR family member G)
- MRGPRX2 (MAS related GPR family member X2)
- GPR4 (G protein-coupled receptor 4)
- GPR150 (G protein-coupled receptor 150)
- GPR63 (G protein-coupled receptor 63)
- GPR160 (G protein-coupled receptor 160)
- GPR88 (G protein-coupled receptor 88)
- GPR174 (G protein-coupled receptor 174)
- GPR39 (G protein-coupled receptor 39)
- GPR52 (G protein-coupled receptor 52)
- GPR82 (G protein-coupled receptor 82)
- GPR3 (G protein-coupled receptor 3)
- GPR146 (G protein-coupled receptor 146)
- GPR45 (G protein-coupled receptor 45)
- GPR87 (G protein-coupled receptor 87)
- LGR4 (leucine rich repeat containing G protein-coupled receptor 4)
- GPR42 (G protein-coupled receptor 42)
- GPR21 (G protein-coupled receptor 21)
- GPR139 (G protein-coupled receptor 139)
- GPR135 (G protein-coupled receptor 135)
- GPR65 (G protein-coupled receptor 65)
- MRGPRX1 (MAS related GPR family member X1)
- GPR34 (G protein-coupled receptor 34)
- P2RY10 (P2Y receptor family member 10)
- GPR22 (G protein-coupled receptor 22)
- MRGPRX3 (MAS related GPR family member X3)
- MAS1 (MAS1 proto-oncogene, G protein-coupled receptor)
- GPR149 (G protein-coupled receptor 149)
- GPR12 (G protein-coupled receptor 12)
- GPR101 (G protein-coupled receptor 101)
- GPR37 (G protein-coupled receptor 37)
- GPR6 (G protein-coupled receptor 6)
- GPR83 (G protein-coupled receptor 83)
- MRGPRX4 (MAS related GPR family member X4)
- GPR32 (G protein-coupled receptor 32)
- GPR152 (G protein-coupled receptor 152)
- GPR151 (G protein-coupled receptor 151)
- GPR84 (G protein-coupled receptor 84)
- GPR173 (G protein-coupled receptor 173)
- GPR55 (G protein-coupled receptor 55)
- LGR5 (leucine rich repeat containing G protein-coupled receptor 5)
- GPR162 (G protein-coupled receptor 162)
- ACKR5 (atypical chemokine receptor 5)
- GPR142 (G protein-coupled receptor 142)
- GPR176 (G protein-coupled receptor 176)
- GPR33 (G protein-coupled receptor 33)
- GPR85 (G protein-coupled receptor 85)
- GPR79P (G protein-coupled receptor 79, pseudogene)
- GPR119 (G protein-coupled receptor 119)
- GPR61 (G protein-coupled receptor 61)
- GPR183 (G protein-coupled receptor 183)

G protein-coupled bile acid receptor (GPBAR) (1):
- GPBAR1 (G protein-coupled bile acid receptor 1)

G protein-coupled estrogen receptor (GPER) (1):
GPER1

Oxoglutarate receptor (OXGR) (1):
- OXGR1 (oxoglutarate receptor 1)

Succinate receptor (SUCNR) (1):
SUCNR1
